Disease: Polyomavirus Infections
Species: Rattus norvegicus
Database: Rat Genome Database disease ontology annotations
Description: Infections with POLYOMAVIRUS, which are often cultured from the urine of kidney transplant patients. Excretion of BK VIRUS is associated with ureteral strictures and CYSTITIS, and that of JC VIRUS with progressive multifocal leukoencephalopathy (LEUKOENCEPHALOPATHY, PROGRESSIVE MULTIFOCAL).
Identifier: DOID:9000386
Synonyms: Polyomavirus Infection; Polyomavirus infectious disease
Parent terms: is a DNA Virus Infections
Child terms with annotated genes: Merkel cell carcinoma (4); progressive multifocal leukoencephalopathy (1)
Evidence codes: ISO sequence orthology

Genes annotated directly (7):
- Aicda (activation-induced cytidine deaminase): ISO PMID:28959124
- Ccl11 (C-C motif chemokine ligand 11): ISO from CTD PMID:25162674
- Ccl4 (C-C motif chemokine ligand 4): ISO from CTD PMID:25162674
- Gpr179 (G protein-coupled receptor 179): ISO from CTD PMID:25463609
- Hgf (hepatocyte growth factor): ISO from CTD PMID:25162674
- Il15 (interleukin 15): ISO from CTD PMID:25162674
- Il18 (interleukin 18): ISO from CTD PMID:25162674

Further genes annotated to more specific terms (5):
- Cd68 (Cd68 molecule)
- Fgfr3 (fibroblast growth factor receptor 3)
- Myc (MYC proto-oncogene, bHLH transcription factor)
- Nefl (neurofilament light chain)
- Spa17 (sperm autoantigenic protein 17)
